Organism: Homo sapiens
Source: Harmonizome dataset Pathway Commons Protein-Protein Interactions
Set type: interacting protein
Association: protein-protein associations from low-throughput or high-throughput protein-protein interaction data
Measurement: association by data aggregation

Genes (1664):
RHOT2, COPA, ABCD3, ACTN4, ABR, DARS1, BLOC1S5, MAP2K4, UBE2S, SGK3, TAP2, XPOT, VPS18, HNF4A, NDUFA5, CLN6, QARS, RPL21, RAB33B, KRT6B, H1-10, VDAC3, GEMIN5, TP53BP1, CNDP2,
RALA, RAB10, MTA2, ILKAP, BCKDHA, COG4, RPS19, STT3A, WASHC2A, LAMP1, STK4, SNRPD2, GORASP1, HNRNPA3, STAMBPL1, NUP155, KRT78, RPS6, TXLNA, RPS26, RAB39A, HNRNPH1, MLEC, FLII, PABPC1,
STRAP, AGK, EIF5A, SSB, RPL18A, ASF1A, CYC1, RPS25, CHMP1B, RER1, EXOC6, YTHDC2, LSM2, DNM1L, COX5B, UNC93B1, KLC2, RAB21, EIF3F, RPL29, COPG2, RIF1, PPP4R3A, ACLY, TGM1,
RPLP0, STEAP3, ATP2A2, STX4, NUAK1, CCT7, ANXA9, HSD17B4, MAPK3, BCCIP, MLLT11, IPCEF1, TNK2, RAD23A, SEC16A, UGDH, KLC1, DNMBP, PPP1CC, CNOT12, GSK3B, PRDX2, CSE1L, PSMA2, RPS21,
WDR41, IMPDH2, KRT3, CAB39, SRSF3, STXBP3, RAB14, MTHFD1, KRT2, RPS9, BIN1, CELF2, ZWILCH, LGALS7B, RAB19, GPI, PKLR, CAMSAP3, EHD1, SHB, SF3B3, TSR1, CAT, DHRS7B, SMAD6,
GNL3L, PCBD1, RPS7, ATP5F1C, CIRBP, CPNE1, SERPINH1, MYL6, PGM2, AHNAK, ERO1A, WWP1, SLC25A5, PRXL2A, PIM1, SLC25A33, CHP1, USP34, SERPINB3, CISD2, CALR, SUB1, PRKCA, AGO2, NSF,
LGALS3BP, SCARB2, SQOR, RPL28, GORASP2, APEX1, RPS6KA1, RAB2B, DSC1, RCC2, CALCOCO2, GARS1, IQGAP1, WDR48, MATR3, TENM3, TIA1, USP7, SLC25A6, PSMA6, SNF8, EMD, HLA-C, RPL26, VTA1,
IK, PSMC3, EPS8, CTTN, PRKACA, TFCP2, DAP3, STX3, HSPA1B, PLEKHH1, KRT9, TRAP1, DHX30, GNB2, TMX1, ECSIT, AP2B1, TPM1, PSMC2, MSX1, VAMP2, PAICS, RPS13, DHX57, STARD5,
PCYOX1, CUL3, DHX29, LIN7C, EIF3C, CHMP1A, RABAC1, GLYR1, TUBB1, LARS1, ECH1, SEPTIN7, ELOC, TRIM24, ATP5F1A, ANP32B, NEFM, GOLIM4, TRAPPC4, PKN2, PPIF, SRI, TRIM33, CLPB, RANGAP1,
SEPTIN9, DOCK1, ALDH3A2, PRPH, UBE2L3, HSPA4, VPS45, CD44, SDF2L1, PGAM2, NUP50, TRIM11, MSH6, EIF3A, AP3D1, KRT13, ACOT11, VIM, LRCH4, TBC1D4, CCDC124, ABHD12, YBEY, TNS2, RPS27,
SLC25A22, NEDD4, VPS16, RBM34, POLR1C, CHLSN, UBC, CSNK2A2, AP2M1, SNRPD3, FOXK2, DHX15, RPS6KA6, PLCB3, FLYWCH1, CACYBP, AZI2, SRSF7, MYDGF, FUBP1, UPF2, CNN2, SYNJ2BP, RPL5, TMED9,
ARL6IP1, CDC73, OTUB1, TARS2, ATG3, BUB3, RANBP1, SNX13, RHEB, PLOD1, RBBP4, PSMC4, CBR3, STOML2, FRMPD3, ATP6V1A, PPP2R2D, RABEP1, CLTC, ATP6V1C1, RPL31, GSTP1, RPS2, TAF15, STXBP2,
RPS3, KIFC1, PSMC6, SHMT2, CCDC47, ANXA3, UBA52, ASNS, FNIP1, DAD1, PTPN2, RPL10L, RPSA, KRT4, RPS12, SNRPA, PYGB, SMC1A, STIP1, KPNA2, UHRF1, STAT1, EIF3CL, VTI1A, GRPEL1,
NONO, EIF4G3, SKA3, TUBB2B, HSP90AA2P, RUVBL2, DTD1, RBM14, PITPNA, ATP5MF, HNRNPL, FASN, SNRPG, PPP2R1B, SNRPE, STAM, HTT, DDX1, VTN, PRMT5, ATP6V1C2, DDB1, RO60, CAND1, RAP2C,
ACTC1, RAB3GAP1, IFIH1, RAP2B, TBC1D2B, PFN2, KBTBD6, U2SURP, PIK3R1, FLNA, ARHGAP8, ANXA11, RPS27L, ATP5MK, TMED4, MED30, H2BC13, HSD17B10, DUSP3, ESYT2, PSMD3, ZRANB2, HIKESHI, IER3IP1, ARHGAP1,
ATP5PB, AAK1, MARCKS, PTP4A1, SMARCA5, SIK3, IGHG2, GNAS, ATP5MG, EIF3G, PRKCD, CAPZB, RAB2A, LDHB, ATP6V1H, PPP6C, SFT2D3, RPL24, ALDH2, PRMT1, ATG5, SCAMP3, SEPTIN14, H1-3, ATP6V1D,
VCL, SYNE1, DCAF1, AIMP1, TP53, RPL13A, RTN4, NCAPG, CDK5, SLC25A12, SEC24A, EPS8L2, GNL3, HSPD1, RPS18, HNRNPA1, PLOD3, SNX12, STX12, HRNR, CHCHD2, CDK1, RPL14, RPL8, RBBP6,
EXOSC10, RPL32, MAPK8IP3, IPO7, PRDX6, RPL36, CHD3, WDR6, RPS5, SLC7A5, ESS2, GPC6, HNRNPD, TOMM70, RPRD1A, DCTN2, AIDA, SYK, RBFOX2, DYNLL2, PRPF19, EIF3B, LETM2, HSPA5, GTF3C6,
VDAC1, H2AC4, SDHA, HSPB1, RTN3, HSPA1L, ANXA6, PGGT1B, GLUD1, KEAP1, POLR2A, STX17, NME2P1, ACTA2, AHSG, ANXA4, EWSR1, HUWE1, PSMD11, ETFA, SRP19, PPP1CB, HDHD5, MOGS, RAB5C,
PCK2, TEX10, BCAP31, DAZAP1, SARS1, EIF3L, CSTB, DDX20, FAM91A1, SNX4, USP9X, PKP1, ADAM10, G3BP1, CDC42, TCP1, DOCK6, IMMT, CAD, GPATCH4, NAT10, ARF1, SERPINB2, PTPN1, FLOT1,
PSMA4, GANAB, NSMCE3, HAX1, GSN, PPP2R1A, RPS6KA5, PCBP1, RPL23, TIAL1, MYO7B, TLN2, SEC22B, OSGEP, LENG1, VAMP3, DGKQ, ACOX1, USP8, SF3B2, OAT, HNRNPK, FLG2, PDPK1, CAV1,
GAK, TECR, RRAS2, EIF2B3, RPL35, SAMHD1, ALG1, BASP1, AARS1, C18orf32, COPB2, GABARAPL2, PHGDH, TNIK, PTBP1, SNRPD1, YAE1, PRPF8, AP3B1, TMED2, PPP2CB, FAM120A, CCT2, EPB41L2, EPHX1,
ATP6V1B2, VPS33B, IQGAP3, AIFM1, TIMM50, RPS17, SNX5, TPM3, AFG3L2, PIGK, SKIC3, MAPRE1, IGHM, SMC3, RAB8A, CLIC1, SUPT4H1, ASH2L, NRBP1, IDH2, SMAD4, DNAJC13, KRT19, MRE11, DHODH,
IGF2BP1, CCND1, COXFA4, ZMAT5, RAE1, ATP5PF, RAB8B, PRDX5, LMAN1, RNF2, DLD, PRKDC, TGFA, UBB, CCT6A, PDCD6, GOLGB1, GIGYF2, EIF2S1, ACAD9, H2BC15, RPS11, TUBA1B, SRPRB, TBK1,
RTRAF, KARS1, H2BC21, PGRMC2, HNRNPU, BYSL, RACK1, GTF3C1, XPO5, FAF1, SMC2, RPL30, CYP4Z2P, SIN3A, DCD, PSMD12, CEPT1, RPS3A, SEC31A, INPP4B, DDX21, AURKA, RPS4X, UQCRC2, PABPC4,
EEF1A1, HNRNPUL1, UCHL3, ARL8A, TRIP11, TNRC6C, CLPP, MOSPD2, ABL1, UBL4A, ASB8, PLS1, KYAT3, FAM151B, MKI67, GPRC5A, PNKD, PLA2G4B, KHSRP, SEPTIN8, CAPRIN1, PWP1, GYS1, UFL1, MIF,
SET, MARK2, MAPK7, KIF4A, ACAA1, NIPSNAP2, BCAR3, RHBDD2, EPS8L3, EIF4EBP3, YKT6, KRTCAP2, SEPTIN10, ITGA2, COG3, RPL13, RPN2, GSTK1, CENPV, SIK2, PSMD13, SLC16A1, BCL7C, ARG1, MAPK14,
ABAT, PSMD2, CTNND1, TBKBP1, S100A16, BAZ1A, PSENEN, TM9SF1, RPLP2, ILF2, DDOST, FIP1L1, COA5, ARFGEF2, TANK, PDS5B, CDC23, IDS, DDX3X, RPL37A, MGME1, EIF2B4, MYL12A, EPDR1, UBR4,
PSMD4, MSANTD4, SAR1A, LETM1, SNRPF, SFXN1, VAMP8, MAX, EIF4A1, VAPB, FKBP1A, SERPINE1, PDCD6IP, SCFD1, GTF3C5, DSC2, VPS4A, APH1A, RAB43, STK3, DDA1, HPRT1, CUL2, DHX9, TARDBP,
DIAPH1, RANBP9, TFRC, PPP1R7, DHCR7, PPP2R5E, WDR1, NEDD8, EEF1B2, RAC1, SLC25A11, IKBKE, SLC39A7, TUBB3, BACH1, VPS25, RPS8, IGKV1-5, CSNK2B, CHMP5, ANXA1, AMPD1, TERF2, ASPSCR1, ARAP1,
LYAR, COPZ1, ARPC4, HOOK1, ZMPSTE24, LYZ, COMMD3, RCN2, SACK1D, CCDC50, RAB17, SLC3A2, HEY1, MTOR, SLC2A1, DDX39B, PRPF31, HOXC9, WDR77, DNAJA2, RAB11B, RPL23A, TF, RPL4, POLR2C,
ATXN10, SNPH, PDS5A, M6PR, PTK2, ATG4B, FSCN1, KRT15, RAB5A, ENO2, RAB7A, RPL27A, VPS37B, HM13, RNPC3, PRPF38B, PRPF39, TRA2A, CNPY3, RPS16, TOM1, MAPK1, SNX1, EPPK1, CSNK1A1,
RMND1, GID8, PGRMC1, CYB5B, COX6C, SSR3, KRT14, MRPL17, STAG1, SSRP1, EXOC8, RPS28, DNAJA1, HACD3, TAF1, MAP3K11, GRWD1, GNA11, DHRS7, HDAC6, ATP1B3, F7, RASL11A, HIGD1A, SCP2,
P4HB, NUMA1, DDX17, NIT2, TEC, ATP5F1D, RAB13, DNAJC9, CCT3, PLA2G4A, NDUFAF3, SERPINB4, COL1A1, TIMM13, ASPH, TNFAIP8, CDC42EP1, HSPE1, PPP6R3, SEC61A1, RYK, PRDX1, TUBB4B, XPO1, YIPF1,
DNAJC7, SF3B4, DNAJA4, SRP9, PSMC1, RHOC, S100A2, CAVIN1, PRDX4, ALDOA, RPL17, NSDHL, LIMA1, SPTLC1, RPL7A, CRKL, UBE2C, SKP1, HSPA7, VPS4B, DOK1, SMC4, PSEN1, ERLIN2, BLOC1S6,
MRPS23, ENO1, SWAP70, RPL27, TAGLN2, BAX, FOXK1, RAB6A, RAB35, ZFPL1, CHCHD6, APMAP, CLTA, GSK3A, TIMM23, SCFD2, NACA, GIGYF1, TICAM2, VAT1, RPL35A, KRT76, RPS24, PRKCI, PLS3,
PSMB5, ILF3, SLC25A4, CTPS1, EPRS1, STX18, DGAT2L7P, ARHGAP35, TACSTD2, PARP1, GTF3C3, AP1G1, AGL, IST1, FANCI, ELMO3, SMU1, COPG1, JAK1, HSPA8, ACTR1A, QPCT, EIF2B5, PPP2R5C, XRCC6,
CYP2C8, DGKK, PSMA5, GNAI2, UBE2O, KRT1, MAMDC2, PIN1, ERP44, DUT, SNAP29, GNAI1, PRRC2C, SCAMP1, RPS23, SNX14, LAMB2, ANXA2, MCM3, RINT1, RAP1GDS1, RPN1, MAT2A, NEK9, VDAC2,
ACTN1, GOSR1, CHAF1A, HSP90B1, CFL1, EPHA2, GBF1, RAB1B, STARD10, HSPA4L, PDIA6, ALDH9A1, ATXN2L, CDIPT, ATP2A3, NIF3L1, RANBP17, PGK1, RPL12, SDF4, EIF3I, KPNB1, NUCLEOLIN, PRKAA2, TUBA1C,
NUP205, DPM1, CAMKK2, H1-2, PRC1, ATP6V0D1, CHCHD1, DNAJB11, YWHAZ, NASP, TXNDC5, MYOF, COX17, FIS1, PSMA7, OPA1, COLGALT1, BZW1, MAD2L1, SURF4, SEC24B, USE1, NME1, ELOB, VASP,
PPL, AIMP2, CDK3, TRIM28, DST, HSD17B12, GPC4, LARP1, GNB3, YWHAB, ABCF1, POLDIP2, IARS1, ACADVL, PRAF2, ERGIC3, SPR, NOP2, GEMIN4, VHL, TIMMDC1, TMED7, SERBP1, GCN1, COPE,
SPTBN1, LYPLAL1, IPO5, C1orf35, RPTN, ELAVL1, RALB, ZNG1F, ARCN1, RPL10A, RHOA, COX5A, PPM1A, NUDC, KYNU, HNRNPM, SMAD2, GNB1, GIPC1, SDHB, PDCD4, PLEKHF2, MARK4, LZTR1, AP1M2,
CTNNB1, EIF4G1, ATP5PO, LSM14A, SNRPC, PFKP, HNRNPR, WASL, PRKAB1, BMP2K, YWHAG, GTF3C4, CHCHD3, KRT16, BCAP29, KIF20B, TIMM44, KRT77, LMAN2, HNRNPAB, PRKAA1, SSBP1, EIF5A2, CYB5R3, S100A8,
PI4KA, EHD4, YWHAE, WWP2, RPL18, CALM1, ECPAS, PSMD6, KRT18, PIK3C2B, PUF60, LMO7, HADHB, SFN, GOLPH3, EEF2, G6PD, RPLP1, ATP5PD, HYOU1, RPL6, ATM, TRAF6, SPECC1L, EIF2D,
RBBP7, RPS19BP1, OBSL1, YWHAQ, LGMN, MRPS28, DYNC1I2, DNAJC11, EEF1A2, KDELR2, MZT2B, TFG, TOP1, RDX, IRAK1, C1QBP, FAM186B, CEP55, AUP1, PIP, BCAS2, SYNE2, EEF1D, PFN1, RPL15,
MAGED1, LDHA, RABL3, TNK1, SRSF1, WDR45B, HMMR, PLEKHA5, APOBEC3B, MCM2, SPATS2, HNRNPH3, CALML5, PHB1, UQCRC1, ANXA7, RAN, EIF2B1, FLNB, BCLAF1, PGAM5, ATP6V1G1, RSL1D1, DES, PSMC5,
DSG1, GOSR2, SCAMP2, SFPQ, HNF1A, DLAT, MBD3, EXOC5, CAMK2G, NIPSNAP1, ANAPC10, ACACA, EEF1G, EFTUD2, TUBB, RAB23, WASF2, VAC14, HOXA9, EXOC2, TJP2, SRSF5, KRT8, PKN1, DCPH1,
SEC23B, MED14, PPP2R2B, RAB11A, VAMP7, ERLIN1, ESYT1, ATP6V0C, AGO1, STAU1, RAB18, PFKL, GLS, BRIX1, GABARAPL1, NUP88, AKT1S1, TMEM205, TOMM22, PLIN3, VPS51, RPS15A, TGM3, SLC25A19, FANCD2,
PLEK2, YBX1, DAGLB, TRRAP, ARL2, NPEPPS, CAP1, CCDC85C, CKAP4, KLF16, KRT17, CS, CDC42BPB, S100A10, EIF3D, PPP1CA, HNRNPA2B1, ARL1, SLC25A3, BSG, SLC25A10, VPS35, RBMXL2, TRAFD1, GAA,
TXN, PELO, PUS1, IDH1, NOMO3, CASK, KRT6A, STX16, HNRNPH2, ERP29, EIF3H, DOCK5, NDUFS3, JUP, MAPKAPK3, SLC30A9, PHB2, IGF2BP3, SNRNP35, ANXA5, TUBB6, DSP, RBM39, CARM1, SNX2,
H4C6, GATAD2A, RAPGEF4, DDR1, MELK, AGO3, SRP14, MTA1, YBX3, NUDT21, SNAP23, RANBP2, RPL19, SGPL1, KRT24, ACO2, SNRPB, CALU, POF1B, HSPA6, PRKCSH, VIPAS39, PRKAB2, ASAH1, THOC2,
PGAM1, TP53BP2, RPL38, GYG1, ST13, KRT10, FGD4, STUB1, VPS28, GAPDH, SRSF2, PSMD1, NME2, SEC23A, CTSD, GOPC, OSBPL8, PPP5C, XRN2, FBXO22, CAMK1D, MMS19, ITGB4, CLPX, NAP1L1,
TNPO2, RSU1, EIF3M, SIGMAR1, ATP1A1, ATG7, RFT1, MRPL42, ARHGEF10L, RTCB, ARL8B, CLTCL1, PDIA4, ACADM, PCNA, PLEKHA7, KLC4, CPT2, GLUD2, TJP1, E2F1, MAP1B, SQSTM1, EIF3E, MED8,
LRP10, SEL1L, RARS1, HADHA, SMURF2, ZNF768, RPL3, RUVBL1, TOPBP1, SERPINB13, PDCD7, SEC24C, SCO2, VAPA, RSF1, EXOC1, SV2A, MAZ, ADRM1, FAF2, SYNCRIP, TSLIG3A, CCT4, GART, RPS10,
NDUFAF4, CCDC59, EXOC4, NDUFA13, HK1, SNX3, DNAJB1, NPM1, GNAI3, HEBP2, CMAS, ACAP2, PPIL1, TPX2, TPI1, MTHFD2, TRIM21, TIMM9, NRAS, SF3B5, CDK4, FBXO6, KRT75, WBP2, GOT1,
HSPBP1, SUPT16H, ZW10, TNPO1, GTSE1, TMEM160, WDR5, OSBP, KRT80, RAB1A, PTRH2, TXLNG, CAPZA1, TRAPPC3, MLF2, HSP90AB1, HOXB9, DIDO1, ACOT8, EXOC7, MDN1, SLC37A4, HNRNPDL, LMNA, HNRNPC,
CYCS, FTSJ3, HEATR1, LARP4B, HBA2, ANP32A, RFC3, ZFYVE1, MAGED2, SPTAN1, MOV10, EXOSC9, MARK3, TAP1, TPR, DYNC1LI1, GABARAP, RPL22, GFAP, ARF4, LGR5, IRS4, DNAJC10, XRCC5, AKAP8L,
MAP2K3, PDIA3, NUP93, NHERF1, SRRT, CD59, RPS29, FNTA, TMED1, SART3, TM9SF2, RPL11, FLCN, DYNC1LI2, RANBP6, NBR1, SACM1L, ZNFX1, SNRNP70, HSPA9, NCOR1, RPL7, PPP2CA, ERGIC1, CAMK2D,
NSMAF, PITPNB, HCFC1, SLC25A13, FAM162A, AP2A1, FER, SEC61B, MRPS22, ANK2, MRPL12, RPL10, MYH10, BAG2, PKM, SNRNP200, RHOT1, FNBP1L, SYNGR1, NXF1, ATP6V1E1, DNM2, STAT2, SEPTIN2, PTK2B,
CHD4, KIF2A, OSBPL10, PRPF6, USH1C, CPSF6, NDUFS7, HSPH1, XPO7, URGCP, H2AJ, IQGAP2, NUP210, TUBB4A, MVP, STK10, KRT5, MYC, ACTB, HOXC8, FAR1, PSMB2, PSMB4, SUMO1, PPIA,
RPS6KA4, U2AF2, GDI2, KRT6C, COX4I1, S100A11, RRBP1, MYH9, C3, ARNT, GTF2I, ATF2, RAB15, ATIC, RAC3, RIMS1, NCSTN, KRT82, PRDX3, RAB9A, DDX6, VPS29, MPG, PLEKHG3, TUBA1A,
PSMB1, ALDOC, CCT8, LRPPRC, LAGE3, TNRC6B, DCTN3, TUBB2A, GRIPAP1, PRKAG1, PABPN1, PRKAR2A, DDX5, KRT7, PRKAG2, NSUN2, MYBBP1A, VPS26A, PPIB, ERH, MAIP1, UPF1, CDC5L, STBD1, ACTBL2,
PPP1R9B, FUS, MRS2, NUP214, ULK3, FH, TNPO3, ZWINT, SF3A1, PLEKHA2, CLASP1, AHCY, RACGAP1, ATP5F1B, DYNC1H1, RPS6KA3, VPS36, VPS33A, MAPK8, HMGB1, ITCH, MRPS35, TLN1, POLR1A, SLC25A1,
SSR4, TUBA4A, SSR1, STAT3, EXOC3, CDK2, GCDH, CHMP2A, PLEC, MARS1, KIF5B, SKIC8, MCM5, AURKB, ALB, GRB2, CSNK2A1, ALYREF, SMARCB1, RAP1A, STX5, NIBAN2, S100A9, F2RL1, VCP,
NAPG, XPO4, HNRNPF, MDH2, POLR2H, KDM1A, KIF1A, VAV2, TPM4, RCBTB1, TRIM25, FTSJ1, SEPTIN11, MAP7D2, BET1, SLC25A18, UBR5, ANKRD11, RPS20, USP11, RPS14, CTSA, TKT, TMPO, FERMT2,
SF3B1, SRPK1, ITGB1, EZR, NDUFA8, CCT5, CADPS2, TUBA3C, MICOS13, WDR11, PCBP2, HSP90AA1, TMEM109, TMEM33, FKBP8, CANX, BAZ1B, OXSR1, TCEAL1, HGS, COPB1, RABL6, PTBP3, SLC1A5, SLC25A21,
NCOA7, THRAP3, TTC1, RBX1, NUDT1, KTN1, DLST, EIF2B2, RAB5B, DYNLL1, NQO2, CPNE3, CKAP5, TIMM10

Set: TMED10
transmembrane emp24-like trafficking protein 10 (yeast). This gene is a member of the EMP24/GP25L/p24 family and encodes a protein with a GOLD domain. This type I membrane protein is localized to the plasma membrane and golgi cisternae and is involved in vesicular protein trafficking. The protein is also a member of a heteromeric secretase complex and regulates the complex's gamma-secretase activity without affecting its epsilon-secretase activity. Mutations in this gene have been associated with early-onset familial Alzheimer's disease. This gene has a pseudogene on chromosome 8. [provided by RefSeq, Jul 2008] (NCBI Entrez Gene Database, 10972)
Link: http://www.ncbi.nlm.nih.gov/gene/10972
